GO term: renal protein absorption
Species: Rattus norvegicus
Database: Gene Ontology annotations
Description: A renal system process in which proteins are taken up from the collecting ducts, glomerulus and proximal and distal loops of the nephron. In non-mammalian species, absorption may occur in related structures (e.g. protein absorption is observed in nephrocytes in Drosophila, see PMID:23264686).
Identifier: GO:0097017
Parent terms: is a renal absorption
Child terms with annotated genes: renal albumin absorption (5)
Aspect: biological process
Evidence codes: IBA biological aspect of ancestor; ISO sequence orthology

Genes annotated directly (5):
- Kirrel1 (kirre like nephrin family adhesion molecule 1): acts upstream of or within, ISO
- Fabp1 (fatty acid binding protein 1): acts upstream of or within, ISO
- Amn (amnion associated transmembrane protein): acts upstream of or within, ISO | involved in, IBA
- Dab2 (DAB adaptor protein 2): acts upstream of or within, ISO
- Gsn (gelsolin): involved in, ISO

Further genes annotated to more specific terms (5):
- Ctns (cystinosin, lysosomal cystine transporter)
- Rhpn1 (rhophilin, Rho GTPase binding protein 1)
- Ednra (endothelin receptor type A)
- Cd2ap (CD2-associated protein)
- Comt (catechol-O-methyltransferase)
